response to cortisol
Gallus gallus, Gene Ontology annotations

Any process that results in a change in state or activity of a cell or an organism (in terms of movement, secretion, enzyme production, gene expression, etc.) as a result of a cortisol stimulus. Cortisol is the major natural glucocorticoid synthesized in the zona fasciculata of the adrenal cortex; it affects the metabolism of glucose, protein, and fats and has appreciable mineralocorticoid activity. It also regulates the immune system and affects many other functions.

Identifier: GO:0051414
Synonyms: response to cortisol stimulus; response to hydrocortisone stimulus
Parent terms: is a response to glucocorticoid; is a response to alcohol; is a response to ketone
Child terms with annotated genes: cellular response to cortisol stimulus (1)
Aspect: biological process
Evidence codes: IEA electronic annotation

Genes annotated directly (2):
- SLIT2 (slit guidance ligand 2): involved in, IEA
- SLIT3 (slit guidance ligand 3): involved in, IEA

Further genes annotated to more specific terms (1):
KLF9
